GO term: ethanolamine metabolic process
Species: Rattus norvegicus
Database: Gene Ontology annotations
Description: The chemical reactions and pathways involving ethanolamine (2-aminoethanol), an important water-soluble base of phospholipid (phosphatidylethanolamine).
Identifier: GO:0006580
Synonyms: ethanolamine metabolism
Parent terms: is a amine metabolic process; is a primary alcohol metabolic process
Aspect: biological process
Evidence codes: IBA biological aspect of ancestor; IDA direct assay; IEA electronic annotation; ISO sequence orthology; ISS sequence or structural similarity

Genes annotated directly (3):
- Alpl (alkaline phosphatase, biomineralization associated): involved in, ISS; IEA; ISO
- Chka (choline kinase alpha): involved in, IDA PMID:1577786
- Gde1 (glycerophosphodiester phosphodiesterase 1): involved in, ISS; IBA; ISO
